Organism: Mus musculus
Source: Enrichr library ESCAPE
Set type: gene sets from embryonic stem cell studies: binding targets, perturbation responses, interactions and screen hits
Resource: http://www.maayanlab.net/ESCAPE/

Up-regulated or higher (235):
1700014B07Rik, 1700086P04Rik, 1810053B23Rik, 2010013B24Rik, 2010016I18Rik, 2200002J24Rik, 2310031A07Rik, 2310065F04Rik, 4833419E13Rik, 4930426D05Rik, 4930465M20Rik, 5031425E22Rik, 5330439M10Rik, 5830448L01Rik, 9030201C23Rik, 9430097D07Rik, 9530082P21Rik, A230083N12Rik, A430033K04Rik, A630010A05Rik, Acot12, Acp7, Acta1, Actl7b, Adh6a,
AI848258, Alox15, Ank2, AU021092, AW011738, AW112010, B930046K06Rik, BC016579, BC049265, BC051019, Bmper, C87499, Calml3, Calr4, Ccdc185, Ccdc38, Ccdc39, Ccdc89, Ccer2, Cdk17, Cdk5r2, Cfap221, Cfap410, Ckm, Clec2l,
Clec4a3, Cmtm5, Cxcl1, Cym, Cyp2w1, Cysrt1, D230022J07Rik, Daam2, Dab2, Dchs1, Defb10, Dido1, Disp2, Dkk1, Dlg2, Dlx1as, Drd1, E130116L18Rik, EG628561, EG639418, EG664826, EG665871, Esrrb, Eya2, Faim2,
Fam217a, Far2, Fat4, Fbxo11, Fbxw13, Fmn2, Ftcd, Gabrq, Gal3st4, Gas2l2, Ghrl, Gjb5, Gm11523, Gm12264, Gm9837, Gp5, Gpr84, Grin2d, Gzmd, H2-Eb1, H2bc18, H3c13, Hbb-bh1, Hesx1, Hipk4,
Hs6st3, Huwe1, Hyal3, Ifld5, Iglc3, Ihh, Il34, Irs3, Khdc1c, Klb, Krt17, Krtap4-16, Lcn2, Lfng, Lhx8, Lmcd1, Lmtk2, LOC432562, LOC545904, Loxhd1, Ltc4s, Magea9, Maneal, Mansc4, Gck,
Mchr1, Mdfi, Mdfic2, Mief2, Minar2, Muc19, Myot, Myrf, Nfatc1, Nfe2l3, Nfkbid, Nherf4, Nkx1-1, Nlrp4e, Nlrp9b, Nmrk2, Nnmt, Nog, Npas2, Nppb, Nts, Nudt15, Oas1g, Oog2, Or2a5,
Or4d2b, Or4m1, Or52h2, Or6c76b, Pcdha6, Pim1, Pkd2l1, Pla2g5, Plekhg6, Plppr5, Plxdc2, Podxl2, Pramel3a, Pramel7, Prkar1b, Prr19, Prrt3, Ptov1, Ptpru, Rbm41, Reg1, Rel, Rmrp, Rnf148, Rnf223,
Rnf39, Rplp2, Rspo3, S1pr4, Samd4, Scn2b, Sdk1, Sema6c, Sema7a, Sh3pxd2a, Shank1, Shank2, She, Slc29a3, Slc38a7, Slc6a11, Slc6a13, Slco6b1, Slf1, Slit1, Snord3a, Snx29, Sorbs2os, Spi1, Spink5,
Srgn, Stac, Stmn4, Strn, Stxbp5l, Styk1, Syt10, Syt14, Taar8b, Tafa1, Tcte2, Tfec, Tgfb3, Th, Tie1, Tinagl1, Tm9sf5, Tmem243, Tmem45b, Tmprss11b, Tnfsf15, Tril, Trpt1, Trpv4, Tuba8,
Txn1, Uba7, Uts2, Vgll1, Vwa1, Xkr4, Zc3h7b, Zfp169, Zfp973, Zp2

Down-regulated or lower (563):
1110008E08Rik, 1500002C15Rik, 1700001F09Rik, 1700003E24Rik, 1700007H22Rik, 1700009N14Rik, 1700016D18Rik, 1700019M22Rik, 1700023G08Rik, 1700024B18Rik, 1700030M09Rik, 1700048B10Rik, 1700049E17Rik1, 1700066B17Rik, 1700093J21Rik, 1700101G07RIK, 1700120K04Rik, 1700126G02Rik, 2210039B01Rik, 2210408F21Rik, 2310001H17Rik, 2610028H24Rik, 2810032G03Rik, 2810049E08Rik, 2810455O05Rik,
2900011G08Rik, 3830403N18Rik, 4731417B20Rik, 4831440D22Rik, 4833447P13Rik, 4930401B06Rik, 4930412F09Rik, 4930421P05Rik, 4930432E11Rik, 4930432N10Rik, 4930447J18Rik, 4930448N21Rik, 4930458A03Rik, 4930458D05Rik, 4930461L14Rik, 4930521O11Rik, 4930532I03Rik, 4930555A03Rik, 4930568B11Rik, 4930578G10Rik, 4930578N18Rik, 4930579C12Rik, 4930579K21, 4930594M22Rik, 4930597A21Rik,
4931417G19, 4932429P19Rik, 4932431L22Rik, 4933405D12Rik, 4933406F09Rik, 4933438K21Rik, 5330430C04Rik, 5430402P08Rik, 5730510P18Rik, 5830411K21RIK, 5830428M24Rik, 6720467L15RIK, 6720468P15Rik, 7530416G11Rik, 7630403G23Rik, 9030625G05Rik, 9330159N05Rik, 9330160F10Rik, 9330162G02Rik, 9430024C03Rik, 9430065F17Rik, 9430091E24Rik, 9630045H20Rik, 9830144P21Rik, 9930035N15RIK,
A130038J17Rik, A230055J12RIK, A330023F24Rik, A430010J10Rik, A430042E23Rik, A430048G15Rik, A430090L17Rik, A530040E14Rik, A530065N20Rik, A630014C17Rik, A630072L19Rik, A630076J08, A730006G06Rik, A730020M07Rik, A730041O05Rik, A730045E13Rik, A830039N20Rik, Abca6, Abcc12, Abo, ABPA, Acot3, Acp1, Acsm1, Acss3,
Actl11, Adamts17, Adamts5, Adgrg4, Adh1, Afp, Ago4, AI427809, Airim, Akr1c6, Alppl2, Angptl8, Ankk1, Ano5, Apold1, Arhgap20, Arhgap31, Armc3, Arsi, Asb17os, Atp2b3, AU015228, AU018797, AY074887, B230317F23Rik,
B3gnt4, B830008J18RIK, Banf2, BC024386, BC034902, BC051070, Bltp3a, C030005H24Rik, C130060C02Rik, C1qa, C1ql2, C230012O17Rik, C230066G23Rik, C3ar1, C630004L07Rik, C77484, C79589, C81436, C81452, C87129, Cpb1, Casp14, Casp4, Catsperb, Ccdc110,
Ccdc154, Ccdc28a, Ccdc34os, Ccdc70, Ccl19, Cd209f, Cd46, Cdh11, Cdh12, Cdh26, Ceacam5, Ces5a, Chrna5, Ciita, Clcn5, Cldn15, Cldn34b4, Cldn34c1, Clec10a, Clstn2, Cmklr1, Cmtm1, Cnrip1, Cntn6, Cntnap3,
Col5a2, Cpa1, Crispld1, Crygc, Csprs, Cst11, Csta1, Cstad, Ctsc, Cyp26b1, Cyp2c70, Cyp3a11, Cyp4v3, Cyp4x1, D030051J21Rik, D130007H15RIK, D2Ertd168e, D430040D24Rik, D4Ertd681e, D730003K21Rik, D830013H23Rik, D830016O14Rik, D830035M03Rik, D930007N19Rik, D930032P07Rik,
Dclk3, Defb26, Dio1, Dleu2, Dlx2, Dlx6, Dlx6os2, Dmrt2, Dmrt3, Dmrtc1b, Dnajb8, Dock8, Dppa1, Dsg1b, Dusp29, Dux, E130120C16Rik, E330010L02Rik, E330016L19Rik, E330033J05Rik, Ebf2, Efcab5, EG619965, EG625670, EG629441,
EG633089, EG640613, EG665756, EG666435, EG666692, Eif1ad15, Eif4a-ps4, Elapor2, Elmod1, Epas1, Esr1, EST974366, Fabp4, Fam219aos, Fam241a, Fbxl21, Fbxw14, Flg, Fgl2, Fibin, Figla, Flrt2, Flt3l, Foxa1, Foxc2,
Foxd4, Fpr2, Fut4-ps1, G6pc1, Gabrr1, Garin5b, Gata3un, Gjd2, Glb1l3, GM1338, Gm1604a, Gm16063, Gm16412, Gm16434, GM1726, GM220, GM257, Gm38415, Gm38416, Gm4166, Gm4840, Gm5118, Gm5447, Gm6611, Gm6710,
GM6795, Gm6999, GM787, Gm8149, Gm8613, Gm8978, GM9338, Gng4, Gpr161, Gprin2, Grin3a, Guca2b, Gucy1a1, Gucy1b1, Gvin1, Hapln1, Hhat, Hivep3, Hmx3, Hoxa9, Hoxaas2, Hoxaas3, Hoxb1, Hoxb4, Hoxb8,
Hoxc12, Hoxd1, Hoxd11, Hs3st3a1, Hsd17b2, Hspg2, Ifi47, Ift70a1, Igfbp5, Ighv1-80, Igk-V8, Igkc, Igkv1-135, Igkv3-10, Igkv3-12, Ikzf1, Il17rb, Il20ra, Il31ra, Il36b, Ins1, Insl5, Irx3, Itga11, Kcna1,
Kcnd2, Kcne1, Kcng1, Kcnj14, Kcnk15, Kcns1, Kif28, Klf14, Klhl29, Klk7, Kpna7, Krtap3-2, Krtap6-1, Lce3b, Lce3c, Leat1, Lingo4, LOC432961, LOC433503, LOC552880, LOC56304, LOC639968, Lrig2, Lrit3, Lrp4,
Lrrc18, Lrrc4b, Lsmem1, Maf, Magix, Gckr, Mbd5, Mbl2, Mcoln3, Mcpt-ps1, Megf10, Meis2, Mgll, Mirt1, Mlc1, Ms4a20, Ms4a5, Muc16, Mug1, Mug7-ps, Myo15a, Myo3a, Myoz1, Nalf1, Ncf2,
Ngp, Nipal1, Nr2f1, Nr4a2, Hrg, Ntng1, Nxpe3, Obox1, Obox3, Odf4, Olfr242, Oprk1, Or10al3, Or10al4, Or12e7, Or12k8, Or1e22, Or1e36-ps1, Or2o1, Or2r3, Or3a10, Or4b12, Or4c11c, Or4e5, Or4k15b,
Or4k77, Or51aa5, Or51v14, Or52m2, Or52r1, Or5b106, Or5m13b, Or5m8, Or5p51, Or5w18, Or6b1, Or6c215, Or6c217, Or7e166, Or8d6, Or8g28, Or8k35, Orly, Ovol3, P2rx2, Pappa2, Papss2, Pcdh15, Pcdh8, Pcdha8,
Pcdhb20, Pcdhb21, Pcdhgb6, Pdc, Pde11a, Pde7b, Pdzrn4, Pgk2, Phactr3, Phxr5, Pkhd1, Plaat1, Pld1, Plekhn1, Pnliprp2, Potefam3e, Pou4f2, Pou6f2, Ppfia2, Pramel52-ps, Prap1, Prl8a2, Prm2, Prok1, Prok2,
Proz, Prr9, Psg19, Ptchd4, Ptgdr, Ptpre, Ptprtos, Ptprz1, Ranbp3l, Redrum, Rfpl4, Rgmb, Rgs5, Rgs7, Rgs8, Rhoj, Rimbp2, Ripor2, Rnase12, Rnase13, Rnd3, Rnf212, Rpl10a-ps2, S100a5, S100b,
Saxo1, Scg3, Scn2a, Scn5a, Scp2d1, Serpina3f, Sfmbt1, Sh2d2a, Sh3rf2, Shc3, Slc16a4, Slc16a7, Slc18a2, Slc1a1, Slc22a28, Slc22a30, Slc28a2, Slc34a2, Slc5a8, Slc60a2-ps1, Slc68a2, Slfn10, Slitrk3, Sorcs2, Sox6,
Spaca7, Speer4cos, Speer4d, Speer4e1, Speer5-ps1, Spns3, Spock3, Ssty2, St6galnac5, Sult1b1, Sult1c2, Sun5, Sypl2, Taar4, Tac2, Tac4, Tas2r110, Tbx18, Tbx22, Tcp10a, Tdpoz3, Terb1, Tex35, Tfap2b, Thbd,
Tlx3, Tmc2, Tmem217, Tmem247, Tmem89, Tmprss11d, Tnfrsf17, Tnp2, Tph1, Trarg1, Trim3, Trim68, Trpm3, Ttc24, Ube2dnl1, Ugt1a5, Ugt2b34, Upk3a, Vmn1r-ps103, Vmn1r148, Vmn1r193, Vmn1r199, Vmn1r219, Vmn1r30, Vmn1r32,
Vmn1r33, Vmn2r43, Vmn2r63, Vmn2r89, Wfdc6a, Zbtb20, Zc3h6, Zfp583, Zfp784, Zfy2, Zic1, Zim2, Zmiz1os1

Gene set: DPPA5A-19796622
Study: PMID:19796622
